Phenotype: Dysplastic patella
Species: Homo sapiens
Database: Human Phenotype Ontology gene annotations
Identifier: HP:0006446
Parent terms: is a Abnormal patella morphology; is a Abnormal bone structure

Genes with this phenotype in their diseases (1):
- CHRNG (cholinergic receptor nicotinic gamma subunit): autosomal recessive multiple pterygium syndrome (OMIM:265000)
